gap junction channel activity (GO:0005243)
Danio rerio, FishEnrichr library GO Molecular Function 2018

Set type: genes annotated to a Gene Ontology molecular function

Genes (13):
cx30, cx36, cx40, cx52, cx55, gja1b, gja3, gja5a, gja5b, gja8b, gjd2b, gje1a, panx1a
